# Pain

Organism: Rattus norvegicus
Source: Rat Genome Database disease ontology annotations
Further genes annotated only to more specific terms: 391
Evidence codes: IDA direct assay; IEP expression pattern; IMP mutant phenotype; ISO sequence orthology

An unpleasant sensation induced by noxious stimuli which are detected by NERVE ENDINGS of NOCICEPTIVE NEURONS.

Genes annotated directly (113):
- Tacr1 (tachykinin receptor 1): IMP PMID:18407414
- Clcn7 (Cl-/H+ antiporter 7): IEP PMID:11846422
- Ptn (pleiotrophin): severity, ISO PMID:20826137
- Il1rl1 (interleukin 1 receptor-like 1): ISO from CTD PMID:40097042
- Rtn2 (reticulon 2): ISO from ClinVar PMID:25741868
- Cck (cholecystokinin): IDA PMID:17157334
- Csf3 (colony stimulating factor 3): ISO from CTD PMID:10864982
- Galns (galactosamine (N-acetyl)-6-sulfatase): ISO from ClinVar PMID:15235041
- Abca4 (ATP binding cassette subfamily A member 4): ISO from ClinVar PMID:11017087
- Pyroxd1 (pyridine nucleotide-disulphide oxidoreductase domain 1): ISO from ClinVar PMID:25741868
- Kng1 (kininogen 1): ISO from CTD PMID:10445233
- Comt (catechol-O-methyltransferase): IMP PMID:17084978; ISO from CTD PMID:20561508 | severity, ISO PMID:24290452
- Il6st (interleukin 6 cytokine family signal transducer): ISO PMID:20626857
- Alb (albumin): ISO from CTD PMID:4126124
- Zfyve26 (zinc finger FYVE-type containing 26): ISO from ClinVar PMID:18394578
- Vip (vasoactive intestinal peptide): ISO from CTD PMID:9920454
- Pparg (peroxisome proliferator-activated receptor gamma): IMP PMID:18387855
- Slc9a1 (solute carrier family 9 member A1): ISO from CTD PMID:19248819
- Prokr1 (prokineticin receptor 1): ISO from CTD PMID:16793879
- Tlr2 (toll-like receptor 2): IDA PMID:24204973
- Trpv1 (transient receptor potential cation channel, subfamily V, member 1): ISO from CTD PMID:16996476 | treatment, IDA PMID:22998799
- Htr1a (5-hydroxytryptamine receptor 1A): ISO from CTD PMID:12595749; ISO PMID:21945716
- Tnfrsf1a (TNF receptor superfamily member 1A): IEP PMID:21248590
- Ccl22 (C-C motif chemokine ligand 22): IMP PMID:11438578
- Ngf (nerve growth factor): IMP PMID:19103210 | treatment, ISO PMID:17905097
- Il2 (interleukin 2): ISO from CTD PMID:12421473
- Pnoc (prepronociceptin): ISO from CTD PMID:19231294
- Adm (adrenomedullin): ISO from CTD PMID:17043245
- Cacna2d1 (calcium voltage-gated channel auxiliary subunit alpha2delta 1): ISO from CTD PMID:17088553
- Prkg1 (protein kinase cGMP-dependent 1): IEP PMID:12384231
- Ngfr (nerve growth factor receptor): IMP PMID:20060234
- Avp (arginine vasopressin): ISO from CTD PMID:2271928
- Oat (ornithine aminotransferase): ISO from ClinVar PMID:25741868
- Edn1 (endothelin 1): ISO from CTD PMID:19429182
- Kcna1 (potassium voltage-gated channel subfamily A member 1): ISO from ClinVar PMID:28492532
- Trpa1 (transient receptor potential cation channel, subfamily A, member 1): ISO from CTD PMID:20601631
- Penk (proenkephalin): ISO from CTD PMID:15833551
- Hrh1 (histamine receptor H 1): ISO from CTD PMID:12128009
- Npr1 (natriuretic peptide receptor 1): ISO from CTD PMID:27687165
- Oprk1 (opioid receptor, kappa 1): ISO from CTD PMID:9463367
- Grin1 (glutamate ionotropic receptor NMDA type subunit 1): ISO from CTD PMID:18155693
- Col17a1 (collagen type XVII alpha 1 chain): ISO from ClinVar PMID:25741868
- Col5a1 (collagen type V alpha 1 chain): ISO from ClinVar PMID:25741868
- Cckbr (cholecystokinin B receptor): IMP PMID:16527403
- Tnf (tumor necrosis factor): ISO from CTD PMID:18582539
- Hnf1a (HNF1 homeobox A): ISO from ClinVar PMID:25741868
- Selenon (selenoprotein N): ISO from ClinVar PMID:25741868
- Hoxd1 (homeo box D1): ISO from CTD PMID:21151121
- Nos3 (nitric oxide synthase 3): IMP PMID:18079061
- Gch1 (GTP cyclohydrolase 1): ISO from CTD PMID:19081190
- Nppa (natriuretic peptide A): ISO from CTD PMID:13679232
- Hgf (hepatocyte growth factor): ISO from CTD PMID:26000320
- Disc1 (DISC1 scaffold protein): ISO from CTD PMID:20561508
- Cxcl12 (C-X-C motif chemokine ligand 12): IMP PMID:11438578
- H3f3b (H3.3 histone B): ISO from ClinVar PMID:28492532
- Crh (corticotropin releasing hormone): ISO from CTD PMID:16495007
- Htr7 (5-hydroxytryptamine receptor 7): ISO from CTD PMID:17600820
- Gnaq (G protein subunit alpha q): ISO from ClinVar PMID:23656586
- Asah1 (N-acylsphingosine amidohydrolase 1): ISO from ClinVar PMID:25741868
- Nppb (natriuretic peptide B): ISO from CTD PMID:27687165
- Ryr1 (ryanodine receptor 1): ISO from ClinVar PMID:16835904
- Abcb1a (ATP binding cassette subfamily B member 1A): ISO from CTD PMID:28193520
- Eda (ectodysplasin-A): ISO from ClinVar PMID:16583127
- Kif1b (kinesin family member 1B): ISO from ClinVar PMID:25741868
- Ccr2 (C-C motif chemokine receptor 2): IMP PMID:18419759; ISO PMID:23185004
- Pdyn (prodynorphin): ISO from CTD PMID:17670969
- Casp1 (caspase 1): IMP PMID:19853379
- Il18 (interleukin 18): IDA PMID:19853379
- Phip (PHIP subunit of CUL4-Ring ligase complex): ISO from ClinVar PMID:25741868
- Ccl5 (C-C motif chemokine ligand 5): IMP PMID:11438578
- Cnr1 (cannabinoid receptor 1): IMP PMID:19661434; ISO from CTD PMID:19193902
- Plcb1 (phospholipase C beta 1): ISO from CTD PMID:16405873
- Ccl2 (C-C motif chemokine ligand 2): IDA PMID:18419759
- Tjp1 (tight junction protein 1): IEP PMID:19319146
- Tlr4 (toll-like receptor 4): IMP PMID:18662331
- Htr1b (5-hydroxytryptamine receptor 1B): IDA PMID:16165284
- Pomc (proopiomelanocortin): IMP PMID:17223201; ISO from CTD PMID:20084599
- Ace (angiotensin I converting enzyme): IMP PMID:18555989
- Ptgs2 (prostaglandin-endoperoxide synthase 2): IEP PMID:18637715; IMP PMID:18497304 | susceptibility, ISO PMID:19773451
- Aif1 (allograft inflammatory factor 1): IEP PMID:18186080
- Slc6a1 (solute carrier family 6 member 1): ISO PMID:17918738
- Cnr2 (cannabinoid receptor 2): IMP PMID:19409856
- Oxt (oxytocin/neurophysin I prepropeptide): IMP PMID:17664006; ISO from CTD PMID:17420069
- Bdnf (brain-derived neurotrophic factor): IEP PMID:20452292
- Nrg1 (neuregulin 1): ISO from CTD PMID:20561508
- Hcrt (hypocretin neuropeptide precursor): ISO from CTD PMID:16202530
- Cyc1 (cytochrome c-1): ISO from ClinVar PMID:28492532
- Oprd1 (opioid receptor, delta 1): IDA PMID:12710986
- Spop (speckle type BTB/POZ protein): ISO from ClinVar PMID:25741868
- Xylt2 (xylosyltransferase 2): ISO from ClinVar PMID:26027496
- Tac1 (tachykinin, precursor 1): IDA PMID:17493276; ISO from CTD PMID:10445233
- Scnn1g (sodium channel epithelial 1 subunit gamma): ISO from ClinVar PMID:12473862
- Csf2 (colony stimulating factor 2): ISO from CTD PMID:8622042
- Htr3b (5-hydroxytryptamine receptor 3B): ISO from CTD PMID:17600820
- Ptgs1 (prostaglandin-endoperoxide synthase 1): IEP PMID:18637715; IMP PMID:17942724
- Bdkrb1 (bradykinin receptor B1): IMP PMID:17988733; ISO from CTD PMID:20152050
- Gla (galactosidase, alpha): IMP PMID:29563343 | treatment, IMP PMID:29563343
- Bdkrb2 (bradykinin receptor B2): ISO from CTD PMID:20152050
- Aqp1 (aquaporin 1): ISO from CTD PMID:20018876
- Ntsr1 (neurotensin receptor 1): ISO from CTD PMID:20727387
- Ppp1r9a (protein phosphatase 1, regulatory subunit 9A): treatment, IDA PMID:20359166
- Il1rn (interleukin 1 receptor antagonist): ISO from CTD PMID:15317861
- Trh (thyrotropin releasing hormone): ISO from CTD PMID:6409194
- Alox5 (arachidonate 5-lipoxygenase): IMP PMID:19580807
- Oprm1 (opioid receptor, mu 1): IDA PMID:12710986
- Akt1 (AKT serine/threonine kinase 1): ISO from CTD PMID:17084039
- Abcg8 (ATP binding cassette subfamily G member 8): ISO from ClinVar PMID:11099417
- Tacr3 (tachykinin receptor 3): IMP PMID:19093101
- Drd2 (dopamine receptor D2): ISO from CTD PMID:15996639
- Htr2c (5-hydroxytryptamine receptor 2C): IDA PMID:17451674
- Gla<em2Mcwi>: IMP PMID:29563343
- Cx3cr1 (C-X3-C motif chemokine receptor 1): IMP PMID:20736819
- Col1a2 (collagen type I alpha 2 chain): ISO from ClinVar PMID:10027910

Genes annotated directly: ISO from ClinVar (6):
Stag2 Coq8b Col2a1 Puf60 Rps6ka3 Zbtb18

Identifier: DOID:9000641
Synonyms: Ache; aches; Burning Pain; burning pains; Crushing Pain; Crushing Pains
Parent terms: is a Neurologic Manifestations
Child terms with annotated genes: paroxysmal extreme pain disorder (2); familial episodic pain syndrome (3); Headache (73); Nociceptive Pain (16); Hyperalgesia (215); Renal Colic (2); Eye Pain (1); Neck Pain (3); Chest Pain (52); Facial Pain (1); Postoperative Pain (3); INTELLECTUAL DEVELOPMENTAL DISORDER WITH GASTROINTESTINAL DIFFICULTIES AND HIGH PAIN THRESHOLD (1); Referred Pain (1); Painful Neuropathy (10); Musculoskeletal Pain (49); Abdominal Pain (41); Hypoalgesia (2); Neuralgia (61); Arthralgia (47); Back Pain (18); Cancer Pain (7); Acute Pain (1); Pelvic Pain (5); Flank Pain (1); Chronic Pain (20)
